# combined or isolated pituitary hormone deficiency 1

Organism: Mus musculus
Source: Alliance of Genome Resources disease annotations
Evidence codes: IEA electronic annotation

A combined pituitary hormone deficiency that has material basis in homozygous, compound heterozygous, or heterozygous mutation in the POU1F1 gene on chromosome 3p11.

Associated genes (1):
- Pou1f1 (POU domain, class 1, transcription factor 1): implicated via orthology, IEA based on POU1F1 (Hsa)

Identifier: DOID:0061019
Synonyms: Combined Pituitary Hormone Deficiency 1; combined pituitary hormone deficiency, dominant/recessive; CPHD1
Parent terms: is a autosomal dominant disease; is a autosomal recessive disease; is a Facies; is a Multiple Abnormalities; is a combined pituitary hormone deficiency
